# alpha-glucoside transport

Organism: Gallus gallus
Source: Gene Ontology annotations
Aspect: biological process
Evidence codes: IEA electronic annotation

The directed movement of alpha-glucosides into, out of or within a cell, or between cells, by means of some agent such as a transporter or pore. Alpha-glucosides are glycosides in which the sugar group is a glucose residue, and the anomeric carbon of the bond is in an alpha configuration.

Genes annotated directly (1):
- SLC5A1 (solute carrier family 5 member 1): involved in, IEA

Identifier: GO:0000017
Parent terms: is a glucoside transport
